Organism: Homo sapiens
Source: miEAA, miRTarBase mature

microRNAs (48):
- hsa-miR-6838-5p
- hsa-miR-548h-3p
- hsa-miR-181a-5p
- hsa-miR-548z
- hsa-miR-145-3p
- hsa-miR-23c
- hsa-miR-130a-5p
- hsa-miR-181d-5p
- hsa-miR-181b-5p
- hsa-miR-150-5p
- hsa-miR-5705
- hsa-miR-6074
- hsa-miR-4756-3p
- hsa-miR-3179
- hsa-miR-181c-5p
- hsa-miR-4274
- hsa-miR-105-5p
- hsa-miR-543
- hsa-miR-497-5p
- hsa-miR-33a-3p
- hsa-miR-548bb-3p
- hsa-miR-1304-5p
- hsa-miR-548as-3p
- hsa-miR-548d-3p
- hsa-miR-16-5p
- hsa-miR-607
- hsa-miR-498-5p
- hsa-miR-218-5p
- hsa-miR-6864-5p
- hsa-miR-3646
- hsa-miR-548ac
- hsa-miR-7853-5p
- hsa-miR-23b-3p
- hsa-miR-196b-3p
- hsa-miR-23a-3p
- hsa-miR-15a-5p
- hsa-miR-15b-5p
- hsa-miR-1909-3p
- hsa-miR-4262
- hsa-miR-4272
- hsa-miR-195-5p
- hsa-miR-7515
- hsa-miR-3919
- hsa-miR-3671
- hsa-miR-4480
- hsa-miR-376a-5p
- hsa-miR-5695
- hsa-miR-424-5p

microRNA set: PDIA6
